# ghrhr

Organism: Homo sapiens
Source: Harmonizome dataset GeneRIF Biological Term Annotations
Set type: biological term
Association: gene-biological term associations from literature-supported statements describing functions of genes
Measurement: association by literature curation

growth hormone releasing hormone receptor. This gene encodes a receptor for growth hormone-releasing hormone. Binding of this hormone to the receptor leads to synthesis and release of growth hormone. Mutations in this gene have been associated with isolated growth hormone deficiency (IGHD), also known as Dwarfism of Sindh, a disorder characterized by short stature. [provided by RefSeq, Jun 2010] (NCBI Entrez Gene Database, 2692)

Genes (5):
- GNAS (GNAS complex locus)
- GH1 (growth hormone 1)
- GHRHR (growth hormone releasing hormone receptor)
- GHRH (growth hormone releasing hormone)
- GNRHR (gonadotropin releasing hormone receptor)
